Gene list: CNTFR-AS1
Species: Homo sapiens
Database: Enrichr library lncHUB lncRNA Co-Expression
Set type: genes whose expression correlates most with the named gene across public RNA-seq samples
Resource: https://amp.pharm.mssm.edu/lnchub/

Genes (100):
QKI, TNPO2, LPL, NFYB, ZCCHC24, NOVA2, PCDHGA8, RNF112, PLAGL1, NOVA1, PCDHGB3, ADAM22, CEACAM18, FAM219A, MAST1, NTRK3, PDZD4, SHISA7, PCDHGA1, KCNB1, APBA1, GAREM2, CNRIP1, RUFY3, PCDHGB6,
CIDEC, ZCCHC18, GPATCH11, ADGRB3, NCAM1, PID1, PCDHGA4, CLASP2, ZEB1, PCDHGC5, PCDHGB4, ATCAY, EBF1, GPR173, SYT11, CLIP3, LRRC4C, MAPT, ASIC1, LIPE, NRXN1, EID3, PABIR1, PCDHGA5, ARHGAP21,
PCDHGA6, GRXCR2, PCDHGB1, KIAA0408, PCDHGA7, PCDHGC3, WASF3, PCDHGA10, PCDHGB5, ADIPOQ, GNAO1, PCDHGA12, CADM2, NOPCHAP1, DPP6, APC2, LRRTM2, PLIN1, NRXN2, ITSN1, PWWP3A, ABCD2, ACACB, PCDHGA9, NAP1L3,
PCDHGA3, MTSS2, CNTFR, TMOD2, ADGRL3, PCDHGC4, POLR3B, ELAVL3, TRIM9, KCNIP2, TTBK1, PCDHGA11, PCDHGB7, ACVR1C, NLGN2, PCDHGA2, ARHGEF9, CRMP1, PCDHGB2, COLGALT2, LHFPL4, SLC6A1, ASTN1, GPAM, APC
